Gene set: Intermediate nemaline myopathy ORPHA:171433
Species: Homo sapiens
Database: Enrichr library Orphanet Augmented 2021
Set type: genes associated with a disease
Resource: http://www.orphadata.org/

Genes (103):
- ABRA (actin binding Rho activating protein)
- ACTA1 (actin alpha 1, skeletal muscle)
- ACTC1 (actin alpha cardiac muscle 1)
- ACTN2 (actinin alpha 2)
- ACTN3 (actinin alpha 3)
- AMPD1 (adenosine monophosphate deaminase 1)
- APOBEC2 (apolipoprotein B mRNA editing enzyme catalytic subunit 2)
- ART1 (ADP-ribosyltransferase 1)
- ASB10 (ankyrin repeat and SOCS box containing 10)
- ASB11 (ankyrin repeat and SOCS box containing 11)
- ASB15 (ankyrin repeat and SOCS box containing 15)
- ASB5 (ankyrin repeat and SOCS box containing 5)
- ATP1B4 (ATPase Na+/K+ transporting family member beta 4)
- ATP2A1 (ATPase sarcoplasmic/endoplasmic reticulum Ca2+ transporting 1)
- C10orf71 (chromosome 10 open reading frame 71)
- CACNA1S (calcium voltage-gated channel subunit alpha1 S)
- CACNG1 (calcium voltage-gated channel auxiliary subunit gamma 1)
- CASQ1 (calsequestrin 1)
- CASQ2 (calsequestrin 2)
- CAV3 (caveolin 3)
- CAVIN4 (caveolae associated protein 4)
- CHRND (cholinergic receptor nicotinic delta subunit)
- CKM (creatine kinase, M-type)
- CKMT2 (creatine kinase, mitochondrial 2)
- COX6A2 (cytochrome c oxidase subunit 6A2)
- CSRP3 (cysteine and glycine rich protein 3)
- DHRS7C (dehydrogenase/reductase 7C)
- DUSP13B (dual specificity phosphatase 13B)
- DUSP29 (dual specificity phosphatase 29)
- ENO3 (enolase 3)
- FBXO40 (F-box protein 40)
- FSD2 (fibronectin type III and SPRY domain containing 2)
- HJV (hemojuvelin BMP co-receptor)
- HRC (histidine rich calcium binding protein)
- HSPB3 (heat shock protein family B (small) member 3)
- IDI2 (isopentenyl-diphosphate delta isomerase 2)
- ITGB1BP2 (integrin subunit beta 1 binding protein 2)
- KBTBD13 (kelch repeat and BTB domain containing 13)
- KLHL30 (kelch like family member 30)
- KLHL31 (kelch like family member 31)
- KLHL38 (kelch like family member 38)
- KLHL40 (kelch like family member 40)
- KLHL41 (kelch like family member 41)
- LDB3 (LIM domain binding 3)
- LMOD2 (leiomodin 2)
- LMOD3 (leiomodin 3)
- LRRC14B (leucine rich repeat containing 14B)
- LRRC30 (leucine rich repeat containing 30)
- LRRC39 (leucine rich repeat containing 39)
- MSS51 (MSS51 mitochondrial translational activator)
- MYBPC2 (myosin binding protein C2)
- MYF5 (myogenic factor 5)
- MYF6 (myogenic factor 6)
- MYH1 (myosin heavy chain 1)
- MYH2 (myosin heavy chain 2)
- MYH6 (myosin heavy chain 6)
- MYH7 (myosin heavy chain 7)
- MYH8 (myosin heavy chain 8)
- MYL1 (myosin light chain 1)
- MYL11 (myosin light chain 11)
- MYL2 (myosin light chain 2)
- MYL3 (myosin light chain 3)
- MYLK2 (myosin light chain kinase 2)
- MYO18B (myosin XVIIIB)
- MYOD1 (myogenic differentiation 1)
- MYOG (myogenin)
- MYOM3 (myomesin 3)
- MYOT (myotilin)
- MYOZ1 (myozenin 1)
- MYOZ2 (myozenin 2)
- NEB (nebulin)
- NMRK2 (nicotinamide riboside kinase 2)
- NRAP (nebulin related anchoring protein)
- PPDPFL (pancreatic progenitor cell differentiation and proliferation factor like)
- PPP1R3A (protein phosphatase 1 regulatory subunit 3A)
- PRKAG3 (protein kinase AMP-activated non-catalytic subunit gamma 3)
- PRSS42P (serine protease 42, pseudogene)
- PRSS44P (serine protease 44, pseudogene)
- RPL3L (ribosomal protein L3 like)
- RPL7P3 (ribosomal protein L7 pseudogene 3)
- SLN (sarcolipin)
- SMCO1 (single-pass membrane protein with coiled-coil domains 1)
- SMPX (small muscle protein X-linked)
- SMYD1 (SET and MYND domain containing 1)
- SRL (sarcalumenin)
- STYXL2 (serine/threonine/tyrosine interacting like 2)
- SYNPO2L (synaptopodin 2 like)
- TCAP (titin-cap)
- TNNC1 (troponin C1, slow skeletal and cardiac type)
- TNNC2 (troponin C2, fast skeletal type)
- TNNI1 (troponin I1, slow skeletal type)
- TPM3 (tropomyosin 3)
- TRDN (triadin)
- TRIM54 (tripartite motif containing 54)
- TRIM63 (tripartite motif containing 63)
- TTN (titin)
- UNC45B (unc-45 myosin chaperone B)
- USP13 (ubiquitin specific peptidase 13)
- VGLL2 (vestigial like family member 2)
- XIRP1 (xin actin binding repeat containing 1)
- XIRP2 (xin actin binding repeat containing 2)
- YIPF7 (Yip1 domain family member 7)
- ZNF106 (zinc finger protein 106)
